microRNA set: Highly expressed in Mesenchymal stem cell derived
Species: Mus musculus
Database: miEAA, Cellular miRNAome Highly expressed mature

microRNAs (4):
mmu-let-7i-5p mmu-miR-100-5p mmu-miR-143-3p mmu-miR-21a-5p
